# cell cycle phase transition

Organism: Bos taurus
Source: Gene Ontology annotations
Aspect: biological process
Evidence codes: IEA electronic annotation; ISS sequence or structural similarity

The cell cycle process by which a cell commits to entering the next cell cycle phase.

Genes annotated directly (4):
- UBE2L3 (ubiquitin conjugating enzyme E2 L3): involved in, ISS
- PTPRC (protein tyrosine phosphatase receptor type C): involved in, IEA
- TIPIN (TIMELESS interacting protein): involved in, ISS
- TIMELESS (timeless circadian regulator): involved in, IEA

Further genes annotated to more specific terms (73):
CCND2 AURKB G3MX00 CDC20 CDC25A NEK2 CACUL1 RPS6KB1 CCNB1 FBXL7 NES USH1C MYC TPD52L1 CKS2 E2F3 HINFP USP37 NPAT KDM8 CCNA1 PIM2 CKS1B FBXL15 ARPP19
CCNB3 CCNA2 MASTL CCNJ CCNG2 EPS8 UBE2S CDK6 ANAPC2 CDK2 CDC25C CDK10 MAP3K11 ACVR1B CCNB2 CCNG1 ENSA UBE2C PLK1 CCNO POLE CDK4 CDK1 NDC80 BIRC5
SPDYA SPAST TRIM71 CCNP CDC27 LOC132345077 RCC1 CCND3 CHEK2 FOXM1 CTDP1 BRSK2 SKP2 AKAP8L UBE2A LATS2 LATS1 CCNF CCNE2 CCND1 USP26 CCNE1 CCNI2

Identifier: GO:0044770
Synonyms: cell cycle transition
Parent terms: is a cell cycle process
Child terms with annotated genes: meiotic cell cycle phase transition (2); mitotic cell cycle phase transition (67); metaphase/anaphase transition of cell cycle (3); cell cycle G2/M phase transition (29); cell cycle G1/S phase transition (36)
